Relations of Homo sapiens RARA in curated interaction databases, through Pathway Commons (part 2 of 2)

RARA interacts with NAA40 (BioGRID) [PMID 33916271]; NAP1L1 (BioGRID) [PMID 22939629]; NAP1L4 (BioGRID) [PMID 22939629, 26496610]; NAT10 (BioGRID) [PMID 26496610]; NCAPG (BioGRID) [PMID 14968112]; NCAPH (BioGRID) [PMID 35271311]; NCKAP1 (BioGRID) [PMID 35271311]; NCL (BioGRID) [PMID 8620867, 16648475, 20431927, 22362753, 22939629, 28514442 and 3 more]; NCOA1 (BIND/IntAct/DIP/BioGRID/HPRD) [PMID 9121466, 9192892, 10082574, 10454579, 10760302, 12138096 and 10 more]; NCOA2 (BIND/IntAct/DIP/BioGRID) [PMID 9192892, 9430642, 9920895, 12503607, 12612084, 20543827]; NCOA3 (BIND/IntAct/BioGRID/HPRD) [PMID 9192892, 9238002, 9346901, 12665583, 15604093, 16456540 and 4 more]; NCOA6 (BioGRID/HPRD) [PMID 10567404, 10823961, 10866662, 11158331]; NCOR1 (BIND/IntAct/DIP/BioGRID/HPRD) [PMID 7566114, 9121466, 9486655, 9531570, 10336495, 10882117 and 11 more]; NCOR2 (BIND/IntAct/DIP/BioGRID/HPRD) [PMID 7566127, 9256429, 9380707, 9415406, 10082574, 11929748 and 6 more]; NDST4 (BioGRID) [PMID 30021884]; NEK2 (BioGRID) [PMID 29863498]; NEPRO (BioGRID) [PMID 26186194, 26472760, 28514442, 33961781, 35271311]; NFE2L2 (IntAct/DIP) [PMID 18048326]; NFX1 (BioGRID) [PMID 31059266]; NFYA (BioGRID) [PMID 35831314]; NFYB (BioGRID) [PMID 35831314]; NFYC (BioGRID) [PMID 35831314]; NGDN (BioGRID) [PMID 33961781]; NGRN (BioGRID) [PMID 30021884]; NIBAN1 (BioGRID) [PMID 22510990].
RARA interacts with NIFK (BioGRID) [PMID 26186194, 33961781, 34079125, 35271311]; NIP7 (BioGRID) [PMID 26186194, 33961781]; NIPSNAP1 (BioGRID) [PMID 23402259]; NKRF (BioGRID) [PMID 26496610, 33961781]; NKX2-1 (BIND/BioGRID/HPRD) [PMID 10617585]; NLE1 (BioGRID) [PMID 33961781]; NLRP7 (BioGRID) [PMID 33838681]; NMNAT1 (BioGRID) [PMID 26186194, 28514442, 33961781]; NMRAL1 (BioGRID) [PMID 31796584]; NOB1 (BioGRID) [PMID 26496610]; NOC2L (BioGRID) [PMID 26186194, 28514442, 33961781]; NOC3L (BioGRID) [PMID 26186194, 28514442, 33961781]; NOL10 (BioGRID) [PMID 33961781]; NOL12 (BioGRID) [PMID 26186194, 33961781]; NOL6 (BioGRID) [PMID 26496610]; NOL9 (BioGRID) [PMID 35271311]; NOM1 (BioGRID) [PMID 33961781]; NONO (BioGRID) [PMID 35831314]; NOP16 (BioGRID) [PMID 26186194, 33961781, 35271311]; NOP2 (BioGRID) [PMID 26186194, 28514442, 33961781]; NOP53 (BioGRID) [PMID 26186194, 28514442, 33961781]; NOP56 (BioGRID) [PMID 12777385, 26496610, 33961781, 34079125]; NOS2 (BioGRID) [PMID 23438482]; NPAS2 (BioGRID/HPRD) [PMID 11439184]; NPM1 (BioGRID) [PMID 18212063].
RARA interacts with NPM2 (BioGRID) [PMID 25416956, 26871637, 28514442, 32296183, 33961781]; NPM3 (BioGRID) [PMID 22362753, 22939629, 23402259, 24981860, 26186194, 26344197 and 4 more]; NR0B2 (BioGRID/HPRD) [PMID 8650544, 9773978]; NR1H2 (BIND/BioGRID/HPRD) [PMID 15604093]; NR1H3 (HPRD) [PMID 10022764]; NR2C1 (IntAct/BioGRID) [PMID 32296183]; NR2C2 (BioGRID) [PMID 30463901]; NR2E3 (BioGRID/HPRD) [PMID 10611353]; NR3C1 (HPRD) [PMID 17641689]; NRBF2 (BioGRID/HPRD) [PMID 10786636]; NRIP1 (IntAct/BioGRID/HPRD) [PMID 8887632, 10082574, 10531331, 12503607, 12549917, 14581481 and 2 more]; NRIP2 (HPRD) [PMID 10860982]; NSA2 (BioGRID) [PMID 26186194, 33961781]; NSD1 (BioGRID/HPRD) [PMID 9628876, 23975195, 35271311]; NSD2 (BioGRID) [PMID 31248990, 33961781, 35271311]; NSUN2 (BioGRID) [PMID 17215513, 26496610]; NTRK1 (BioGRID) [PMID 25921289]; NUDCD1 (BioGRID) [PMID 23402259]; NUDCD2 (BioGRID) [PMID 32665550]; NUDT21 (BioGRID) [PMID 23402259]; NUFIP2 (BioGRID) [PMID 35271311]; NUMA1 (BioGRID) [PMID 14968112]; NUP43 (BioGRID) [PMID 37689310]; NUP50 (BioGRID) [PMID 16648475]; NUP62 (BioGRID) [PMID 16648475].
RARA interacts with NUP98 (BioGRID) [PMID 14968112]; NUPR1 (BioGRID) [PMID 32780723]; NVL (BioGRID) [PMID 26186194, 26496610, 28514442, 33961781]; NXF1 (BioGRID) [PMID 22658674, 29395067]; OASL (BioGRID) [PMID 33961781]; OBSL1 (BioGRID) [PMID 24711643]; OGT (BioGRID) [PMID 32994395]; OPA1 (BioGRID) [PMID 30021884]; OPTN (IntAct) [PMID 32814053]; OSBP (BioGRID) [PMID 22863883]; OSBPL1A (BioGRID) [PMID 23402259]; OTUB1 (BioGRID) [PMID 18954305]; OTUB2 (BioGRID) [PMID 34671086]; PA2G4 (BioGRID) [PMID 17951246, 19037095, 19946338, 26496610]; PABPC1 (BioGRID) [PMID 35831314]; PABPC4 (BioGRID) [PMID 26496610]; PADI4 (BioGRID) [PMID 19843866]; PAGE4 (BioGRID) [PMID 32698014]; PAK1IP1 (BioGRID) [PMID 26186194, 33961781]; PAN2 (BioGRID) [PMID 23398456]; PAPOLG (BioGRID) [PMID 21822216]; PARD6B (BioGRID) [PMID 23402259]; PARK7 (BioGRID) [PMID 23402259]; PARP1 (BIND/IntAct/BioGRID/HPRD) [PMID 15808511, 18259216, 25303530, 34079125, 35831314]; PBK (BIND) [PMID 12805378].
RARA interacts with PBRM1 (BioGRID) [PMID 33961781]; PC (BioGRID) [PMID 20431927]; PCBP1 (BioGRID) [PMID 23402259, 27684187]; PCDH7 (BioGRID) [PMID 36762613]; PDCD11 (BioGRID) [PMID 26496610, 33961781, 35271311]; PDCD4 (BioGRID) [PMID 35271311]; PDE4DIP (BioGRID) [PMID 30021884]; PDZD8 (BioGRID) [PMID 35271311]; PEG10 (BioGRID) [PMID 34079125]; PELP1 (BioGRID) [PMID 26186194, 33961781]; PENK (BIND) [PMID 12805378]; PES1 (BioGRID) [PMID 35271311]; PFN1 (BioGRID) [PMID 33596420]; PFN2 (BioGRID) [PMID 35831314]; PHB1 (BioGRID) [PMID 19725029, 27025967]; PHF6 (BioGRID) [PMID 22720776]; PHF8 (IntAct/BioGRID) [PMID 20548336, 23518351]; PIH1D1 (BioGRID) [PMID 28515276]; PIK3CG (BioGRID) [PMID 17595318]; PIK3R1 (BioGRID) [PMID 14968112, 17595318]; PIKFYVE (BioGRID) [PMID 30021884]; PIN1 (BioGRID) [PMID 15670742]; PINK1 (BioGRID) [PMID 31300519]; PKM (BioGRID) [PMID 23402259]; PKP3 (BioGRID) [PMID 30532072].
RARA interacts with PLCG1 (BioGRID) [PMID 9819383]; PLCZ1 (BioGRID) [PMID 30021884]; PLD3 (BioGRID) [PMID 34079125]; PLEKHA4 (BioGRID) [PMID 31091453]; PLEKHF2 (IntAct/BioGRID) [PMID 32296183]; PML (BioGRID/HPRD) [PMID 10610177, 10882117, 10938104, 11050004, 12935927, 16432238 and 7 more]; PMS2 (BioGRID) [PMID 30021884]; PNO1 (BioGRID) [PMID 26496610, 35271311]; PNRC1 (IntAct/BioGRID) [PMID 17641689, 30021884]; PNRC2 (IntAct/HPRD) [PMID 11574675]; POLR1A (IntAct) [PMID 25303530]; POLR1G (BioGRID) [PMID 34079125]; POLR2E (BioGRID) [PMID 23402259]; POLR2H (BioGRID) [PMID 35831314]; POLRMT (BioGRID) [PMID 35271311]; POP1 (BioGRID) [PMID 26186194, 28514442, 33961781, 35271311]; POP4 (BioGRID) [PMID 26186194, 28514442, 33961781, 35271311]; POP7 (BioGRID) [PMID 26186194, 28514442]; POU2F1 (BioGRID/HPRD) [PMID 10480874]; PPA1 (BioGRID) [PMID 23402259]; PPAN (BioGRID) [PMID 26186194, 28514442, 33961781]; PPARG (IntAct/BioGRID) [PMID 32296183, 32929351]; PPIA (BioGRID) [PMID 25678563]; PPID (BioGRID) [PMID 14968112]; PPIL4 (BioGRID) [PMID 23402259].
RARA interacts with PPM1G (BioGRID) [PMID 23402259]; PPP1CC (BioGRID) [PMID 23402259, 35271311]; PPP1R12A (BioGRID) [PMID 35831314]; PPP2CA (BioGRID) [PMID 23402259]; PPP2R1A (BioGRID) [PMID 18172692]; PRAM1 (BioGRID) [PMID 21803845, 27419624]; PRAME (BioGRID) [PMID 16179254]; PRC1 (BioGRID) [PMID 31586073]; PRDM10 (BioGRID) [PMID 35271311]; PRDX4 (BioGRID) [PMID 23402259]; PRDX6 (BIND/BioGRID/HPRD) [PMID 15604093, 23402259]; PRKAR1A (BioGRID) [PMID 20215566, 23402259]; PRKCA (BioGRID/HPRD) [PMID 12000751, 23402259]; PRKCD (IntAct) [PMID 22056876]; PRKCI (BioGRID) [PMID 23402259]; PRKCZ (BioGRID) [PMID 23402259, 29491746, 31980649]; PRKDC (IntAct/BioGRID) [PMID 25303530, 35831314]; PRKN (BioGRID) [PMID 24244333, 25959826, 32929329, 35256949]; PRKRA (BioGRID) [PMID 35271311]; PRMT1 (BioGRID) [PMID 34728620]; PRMT2 (BIND) [PMID 12039952]; PRMT5 (DIP) [PMID 20133701]; PROS1 (BioGRID) [PMID 23402259]; PRP4K (BioGRID) [PMID 33961781]; PRPF6 (BioGRID) [PMID 22939629].
RARA interacts with PRPF8 (BioGRID) [PMID 28515276]; PRRC2A (BioGRID) [PMID 35271311]; PRRC2B (BioGRID) [PMID 35271311]; PRRC2C (BioGRID) [PMID 35271311, 35831314]; PSAP (BioGRID) [PMID 35831314]; PSCA (BIND) [PMID 12805378]; PSIP1 (BioGRID) [PMID 26496610]; PSMA3 (BioGRID) [PMID 30009671]; PSMC4 (BioGRID) [PMID 21988832, 23402259]; PSMC5 (BIND/BioGRID) [PMID 8598193, 8603043, 12503607, 15604093, 19144644, 23402259]; PSMD1 (BioGRID) [PMID 23402259]; PSMD12 (BioGRID) [PMID 23402259]; PSMD4 (BioGRID) [PMID 23402259]; PSMD9 (BioGRID) [PMID 34077860]; PSME3 (BioGRID) [PMID 23402259]; PSMG1 (BioGRID) [PMID 34079125]; PSPC1 (BioGRID) [PMID 30532072]; PTBP1 (BioGRID) [PMID 16376875]; PTCD3 (BioGRID) [PMID 35831314]; PTPA (BioGRID) [PMID 27142525]; PTPN12 (BioGRID) [PMID 31980649]; PTPN14 (BioGRID) [PMID 23402259]; PUM3 (BioGRID) [PMID 26186194, 26496610, 28514442, 33961781, 35271311]; PVT1 (BIND) [PMID 12805378]; PWP1 (BioGRID) [PMID 26186194, 35271311].
RARA interacts with PYGB (BioGRID) [PMID 23402259]; QARS1 (BioGRID) [PMID 35271311]; R3HDM4 (BioGRID) [PMID 30021884]; RAB1A (BioGRID) [PMID 35831314]; RAB21 (BioGRID) [PMID 34079125]; RACK1 (BioGRID) [PMID 26496610]; RAD18 (BioGRID) [PMID 31076518]; RAD50 (BioGRID) [PMID 35831314]; RAF1 (BioGRID) [PMID 36244648]; RANBP6 (BioGRID) [PMID 23402259]; RARB (IntAct/BioGRID) [PMID 22022577, 28514442, 33961781]; RARG (IntAct/BioGRID) [PMID 25303530, 28514442, 33961781]; RB1 (BioGRID) [PMID 10220582, 18259216]; RBBP4 (BioGRID) [PMID 23402259]; RBM11 (BioGRID) [PMID 34079125]; RBM19 (BioGRID) [PMID 33961781]; RBM28 (BioGRID) [PMID 26186194, 28514442, 33961781, 35271311]; RBM3 (BioGRID) [PMID 30532072]; RBM34 (BioGRID) [PMID 26186194, 28514442, 33961781, 35271311]; RBM39 (BioGRID) [PMID 28302793]; RBM42 (BioGRID) [PMID 35271311]; RBM44 (BioGRID) [PMID 30021884]; RBM45 (BioGRID) [PMID 26979993]; RBM8A (BioGRID) [PMID 35271311]; RBMX2 (BioGRID) [PMID 26186194, 33961781].
RARA interacts with RBX1 (BioGRID) [PMID 30349055]; RC3H1 (BioGRID) [PMID 26170170, 30209976]; RC3H2 (BioGRID) [PMID 30209976]; RCHY1 (BioGRID) [PMID 34091597]; RCL1 (BioGRID) [PMID 35271311]; RCOR1 (BioGRID) [PMID 23402259]; RDX (BioGRID) [PMID 35831314]; RECQL4 (BioGRID) [PMID 29229926, 34921745]; RELA (BioGRID) [PMID 19074833, 21988832]; REST (BioGRID) [PMID 27976729]; REXO4 (BioGRID) [PMID 26186194, 28514442, 33961781, 35271311]; RFC1 (BioGRID) [PMID 33961781, 35271311]; RFC2 (BioGRID) [PMID 35271311]; RFC3 (BioGRID) [PMID 35271311]; RFC4 (BioGRID) [PMID 18212063, 35271311]; RFC5 (BioGRID) [PMID 35271311]; RHOBTB1 (BIND) [PMID 11358960]; RICTOR (BioGRID) [PMID 35973513]; RIN3 (BioGRID) [PMID 32552912]; RIOX1 (BioGRID) [PMID 33961781]; RIOX2 (BioGRID) [PMID 35271311]; RIPK1 (BioGRID) [PMID 35370472]; RNF113A (BioGRID) [PMID 35819319]; RNF31 (BioGRID) [PMID 27545878]; RNF4 (BioGRID) [PMID 29180619].
RARA interacts with RNF8 (BioGRID) [PMID 35831895]; RNH1 (BioGRID) [PMID 23402259]; RNR1 (BioGRID) [PMID 29806702]; RO60 (BioGRID) [PMID 35271311]; ROCK2 (IntAct) [PMID 22056876]; RP1 (BioGRID) [PMID 30021884]; RPA1 (BioGRID) [PMID 24332808, 35831314]; RPA2 (BioGRID) [PMID 24332808]; RPA3 (BioGRID) [PMID 24332808]; RPF1 (BioGRID) [PMID 26186194, 28514442, 33961781]; RPF2 (BioGRID) [PMID 26186194, 28514442, 33961781, 35271311]; RPL10 (BioGRID) [PMID 23402259, 26496610]; RPL10A (BioGRID) [PMID 26186194, 26496610, 28514442, 33961781]; RPL10L (BioGRID) [PMID 22939629]; RPL11 (BioGRID) [PMID 26496610, 35831314]; RPL13 (BioGRID) [PMID 26496610, 35271311]; RPL13A (BioGRID) [PMID 26496610, 33961781]; RPL14 (BioGRID) [PMID 22939629, 26496610, 35271311]; RPL15 (BioGRID) [PMID 26496610, 33961781, 35271311]; RPL17 (BioGRID) [PMID 26496610, 35271311]; RPL18 (BioGRID) [PMID 26496610, 33961781]; RPL18A (BioGRID) [PMID 26496610]; RPL19 (BioGRID) [PMID 26496610, 33961781]; RPL21 (BioGRID) [PMID 26496610]; RPL22 (BioGRID) [PMID 26496610, 35271311].
RARA interacts with RPL22L1 (BioGRID) [PMID 35271311]; RPL23 (BioGRID) [PMID 25349213]; RPL23A (BioGRID) [PMID 26186194, 26496610, 28514442, 33961781, 34079125]; RPL23AP32 (BioGRID) [PMID 33961781]; RPL24 (BioGRID) [PMID 22939629, 26496610]; RPL26L1 (BioGRID) [PMID 26186194, 28514442, 33961781]; RPL27 (BioGRID) [PMID 26496610]; RPL27A (BioGRID) [PMID 26496610]; RPL28 (BioGRID) [PMID 35271311]; RPL29 (BioGRID) [PMID 26496610]; RPL3 (BioGRID) [PMID 26186194, 26496610, 28514442, 33961781]; RPL31 (BioGRID) [PMID 34079125, 35271311]; RPL32 (BioGRID) [PMID 26496610]; RPL34 (BioGRID) [PMID 30021884, 35271311]; RPL35 (BioGRID) [PMID 25349213, 26496610]; RPL36 (BioGRID) [PMID 26496610]; RPL36AL (BioGRID) [PMID 26186194, 28514442, 33961781]; RPL37 (BioGRID) [PMID 26496610]; RPL37A (BioGRID) [PMID 26186194, 26496610, 28514442, 33961781]; RPL38 (BioGRID) [PMID 26496610]; RPL4 (BioGRID) [PMID 26186194, 26496610, 28514442, 33961781]; RPL5 (BioGRID) [PMID 16648475, 26186194, 26496610, 33961781, 35271311]; RPL6 (BioGRID) [PMID 22939629, 26186194, 26496610, 35271311]; RPL7 (BioGRID) [PMID 26496610]; RPL7A (BioGRID) [PMID 26186194, 26496610, 28514442, 33961781].
RARA interacts with RPL7L1 (BioGRID) [PMID 26186194, 28514442, 33961781, 35271311]; RPL8 (BioGRID) [PMID 26496610, 28514442]; RPL9 (BioGRID) [PMID 26496610]; RPL9P7 (BioGRID) [PMID 26496610]; RPL9P8 (BioGRID) [PMID 26496610]; RPLP0 (BioGRID) [PMID 23402259, 33961781]; RPLP1 (BioGRID) [PMID 23402259, 33961781, 35271311]; RPLP2 (BioGRID) [PMID 33961781]; RPP14 (BioGRID) [PMID 33961781]; RPP25 (BioGRID) [PMID 26186194, 28514442, 33961781]; RPP25L (BioGRID) [PMID 26186194, 28514442, 33961781]; RPP30 (BioGRID) [PMID 33961781, 35271311]; RPP38 (BioGRID) [PMID 26186194, 28514442, 33961781]; RPP40 (BioGRID) [PMID 26186194, 28514442, 33961781, 35271311]; RPS10 (BioGRID) [PMID 26496610, 35271311]; RPS11 (BioGRID) [PMID 26496610, 35271311]; RPS12 (BioGRID) [PMID 23402259]; RPS13 (BioGRID) [PMID 26496610]; RPS14 (BioGRID) [PMID 26496610, 34079125, 35271311]; RPS15 (BioGRID) [PMID 26496610]; RPS15A (BioGRID) [PMID 35271311]; RPS16 (BioGRID) [PMID 26496610]; RPS17 (BioGRID) [PMID 26496610]; RPS18 (BioGRID) [PMID 26496610]; RPS19 (BioGRID) [PMID 26496610, 35271311].
RARA interacts with RPS2 (BioGRID) [PMID 26496610, 35271311]; RPS20 (BioGRID) [PMID 25349213, 26496610, 35271311]; RPS21 (BioGRID) [PMID 26496610, 35271311]; RPS23 (BioGRID) [PMID 26496610]; RPS24 (BioGRID) [PMID 26496610, 34079125]; RPS25 (BioGRID) [PMID 26496610]; RPS26 (BioGRID) [PMID 35271311]; RPS27 (BioGRID) [PMID 26496610]; RPS27A (BioGRID) [PMID 30532072]; RPS27L (BioGRID) [PMID 26496610, 35271311]; RPS28 (BioGRID) [PMID 23402259, 26496610, 35271311]; RPS29 (BioGRID) [PMID 26496610]; RPS3 (BioGRID) [PMID 26496610]; RPS3A (BioGRID) [PMID 26496610, 35271311]; RPS4X (BioGRID) [PMID 22939629, 26496610]; RPS5 (BioGRID) [PMID 23402259, 26496610, 35271311]; RPS6 (BioGRID) [PMID 22939629, 26496610, 29568061, 30021884, 34079125]; RPS6KA3 (BioGRID) [PMID 31980649]; RPS6KB2 (BioGRID) [PMID 25324306]; RPS7 (BioGRID) [PMID 25349213, 35271311]; RPS8 (BioGRID) [PMID 26186194, 26496610, 35271311]; RPS9 (BioGRID) [PMID 26496610, 33961781, 35271311]; RPSA (BioGRID) [PMID 26496610]; RRBP1 (BioGRID) [PMID 35271311]; RRM2B (BIND) [PMID 12805378].
RARA interacts with RRP1 (BioGRID) [PMID 33961781]; RRP12 (BioGRID) [PMID 26496610, 33961781]; RRP15 (BioGRID) [PMID 33961781, 35271311]; RRP1B (BioGRID) [PMID 19710015, 33961781]; RRP8 (BioGRID) [PMID 26186194, 28514442, 33961781, 35271311]; RRS1 (BioGRID) [PMID 26186194, 28514442, 33961781, 35271311]; RSBN1 (BioGRID) [PMID 35271311]; RSBN1L (BioGRID) [PMID 35271311]; RSL1D1 (BioGRID) [PMID 26186194, 26496610, 30532072, 33961781]; RSL24D1 (BioGRID) [PMID 26186194, 33961781]; RTCB (BioGRID) [PMID 26496610]; RUFY1 (BioGRID) [PMID 36282215]; RUNX1 (BioGRID) [PMID 18073335]; RUVBL1 (BioGRID) [PMID 18087039]; RXRA (BIND/IntAct/DIP/BioGRID/HPRD) [PMID 1314167, 7705655, 7760852, 8616895, 9121466, 9415406 and 18 more]; RXRB (BIND/IntAct/BioGRID/HPRD) [PMID 15604093, 16189514, 20211142, 21988832, 25303530, 26871637 and 4 more]; RXRG (BIND/IntAct/BioGRID/HPRD) [PMID 15604093, 16189514, 20211142, 21516116, 21988832, 25303530 and 5 more]; RYK (BioGRID) [PMID 21875946]; S100A10 (BioGRID) [PMID 23402259]; S100A11 (BioGRID) [PMID 23402259]; S100A3 (BioGRID) [PMID 30532072]; SAMD12 (BioGRID) [PMID 31406141]; SAMM50 (BioGRID) [PMID 23402259]; SAP130 (BioGRID) [PMID 18212063]; SARDH (BioGRID) [PMID 30021884].
RARA interacts with SBDS (BioGRID) [PMID 19602484]; SCAF1 (BioGRID) [PMID 26496610]; SCARA5 (BIND) [PMID 12805378]; SCML1 (BioGRID) [PMID 35271311]; SDAD1 (BioGRID) [PMID 26186194, 35271311]; SEC61A1 (BioGRID) [PMID 35271311]; SEC61B (BioGRID) [PMID 35271311]; SELENBP1 (BioGRID) [PMID 30532072]; SENP3 (BioGRID) [PMID 18259216, 33961781]; SENP5 (BioGRID) [PMID 26186194, 28514442, 33961781, 35271311]; SERBP1 (BioGRID) [PMID 26496610]; SETD2 (BioGRID) [PMID 30021884]; SGPL1 (BioGRID) [PMID 35271311]; SIAH1 (BioGRID) [PMID 18073335, 23027902]; SIRT1 (IntAct/BioGRID) [PMID 19934264, 20431927, 34079125]; SIRT6 (BioGRID) [PMID 24169447, 34244565]; SIRT7 (BioGRID) [PMID 22586326, 33495326]; SKI (BioGRID) [PMID 16424870, 19341714]; SKIC2 (BioGRID) [PMID 26496610, 35271311]; SKIC3 (BioGRID) [PMID 26496610, 35271311]; SLAIN2 (BioGRID) [PMID 23402259]; SLC25A3 (BioGRID) [PMID 23402259]; SLC25A5 (BioGRID) [PMID 23402259]; SLC27A6 (BioGRID) [PMID 30021884]; SLFN11 (BioGRID) [PMID 33536335].
RARA interacts with SLIT2 (BioGRID) [PMID 35271311]; SMAD3 (BioGRID) [PMID 12527889]; SMARCA4 (BioGRID) [PMID 20460684]; SMARCA5 (BioGRID) [PMID 26496610, 33961781]; SMARCD3 (BioGRID) [PMID 17363140]; SMN1 (BioGRID) [PMID 19928837]; SMN2 (BioGRID) [PMID 19928837]; SNAI1 (BioGRID) [PMID 29331416]; SNCA (BioGRID) [PMID 36634849]; SND1 (BioGRID) [PMID 26496610, 35271311]; SNIP1 (BioGRID) [PMID 30404004]; SNRNP200 (BioGRID) [PMID 35831314]; SNRNP40 (BioGRID) [PMID 18212063, 37689310]; SNRNP70 (BioGRID) [PMID 29802200, 30532072]; SNRPD1 (BioGRID) [PMID 23402259]; SNRPD2 (BioGRID) [PMID 23402259]; SNRPF (BioGRID) [PMID 23402259]; SNW1 (IntAct/BioGRID/HPRD) [PMID 9632709, 19934264]; SOX2 (BioGRID) [PMID 21280222]; SP1 (BIND/BioGRID/HPRD) [PMID 10361124, 18270252, 19074833, 19401466]; SP110 (BioGRID) [PMID 31753913]; SPATS2L (BioGRID) [PMID 35271311]; SPDL1 (BioGRID) [PMID 30258100]; SPEN (HPRD) [PMID 11331609]; SPI1 (BioGRID) [PMID 20159610].
RARA interacts with SPIN1 (BioGRID) [PMID 23402259]; SPRTN (BioGRID) [PMID 33567341]; SPTY2D1 (BioGRID) [PMID 26186194, 28514442, 33961781]; SQSTM1 (BioGRID) [PMID 21187718, 23402259, 25973309, 33545068]; SRC (BioGRID) [PMID 12612084, 17641689]; SREK1 (BioGRID) [PMID 14559993, 33961781]; SRF (BioGRID) [PMID 11641790]; SRP19 (BioGRID) [PMID 35271311]; SRP54 (BioGRID) [PMID 35271311]; SRP68 (BioGRID) [PMID 35271311]; SRP72 (BioGRID) [PMID 26496610, 35271311]; SRPK1 (BioGRID) [PMID 35271311]; SRPK2 (BioGRID) [PMID 33961781]; SRRT (BioGRID) [PMID 23402259]; SRSF1 (BioGRID) [PMID 16376875]; SRSF5 (BioGRID) [PMID 33961781]; SSB (BioGRID) [PMID 35831314]; SSRP1 (BioGRID) [PMID 35831314]; STAB2 (BioGRID) [PMID 30021884]; STAR (BIND) [PMID 12805378]; STAT1 (IntAct) [PMID 25303530]; STAT5B (HPRD) [PMID 11929748]; STAU1 (BioGRID) [PMID 23125841, 30948266, 33961781]; STAU2 (BioGRID) [PMID 33961781]; STIP1 (BioGRID) [PMID 35831314].
RARA interacts with STK38 (BioGRID) [PMID 23402259]; STX7 (BioGRID) [PMID 30021884]; SUMO1 (IntAct) [PMID 24819975]; SUMO2 (BioGRID) [PMID 32786267]; SUPT16H (BioGRID) [PMID 26496610, 35831314]; SUPT20H (BioGRID) [PMID 30021884]; SURF4 (BioGRID) [PMID 22939629]; SURF6 (BioGRID) [PMID 26186194, 28514442, 33961781, 35271311]; SUV39H1 (BioGRID/HPRD) [PMID 16449642]; SUZ12 (BioGRID) [PMID 17560333, 30021884]; SWAP70 (BioGRID) [PMID 9642267]; SYNE1 (BioGRID) [PMID 30021884]; SYNE2 (BioGRID) [PMID 30021884]; SYT7 (BioGRID) [PMID 30021884]; TAB1 (BioGRID) [PMID 23402259]; TAB2 (BioGRID) [PMID 23402259]; TACC1 (IntAct) [PMID 20078863]; TADA3 (BioGRID/HPRD) [PMID 12235159, 20413580]; TAF1A (BioGRID) [PMID 33961781]; TAF1C (BioGRID) [PMID 33961781]; TAF1D (BioGRID) [PMID 26186194, 28514442, 33961781]; TAF3 (BioGRID) [PMID 23402259, 30021884]; TANK (IntAct) [PMID 25303530]; TARDBP (BioGRID) [PMID 20020773]; TBK1 (IntAct) [PMID 25303530].
RARA interacts with TBL1XR1 (BioGRID) [PMID 16469706]; TBL3 (BioGRID) [PMID 33961781, 35271311]; TCERG1 (BioGRID) [PMID 15456888]; TCP1 (BioGRID) [PMID 23402259]; TDG (BioGRID) [PMID 12874288, 24394593]; TDRD3 (BioGRID) [PMID 35271311]; TEKT4 (IntAct/BioGRID) [PMID 25416956, 31515488]; TENT4B (BioGRID) [PMID 26186194, 28514442, 33961781]; TENT5C (BioGRID) [PMID 32963011]; TEX10 (BioGRID) [PMID 26186194, 26496610, 28514442, 33961781, 35271311]; TEX15 (BioGRID) [PMID 23402259]; TFAP2A (BioGRID) [PMID 17318229, 19074833]; TFAP2C (IntAct) [PMID 25303530]; TGOLN2 (BioGRID) [PMID 35696571]; THOC2 (BioGRID) [PMID 30021884]; THRAP3 (IntAct) [PMID 25303530]; THRB (HPRD) [PMID 17641689]; TIPARP (BioGRID) [PMID 35439318]; TLE1 (BioGRID) [PMID 35831314]; TMEM54 (BioGRID) [PMID 22982681]; TMUB1 (BioGRID) [PMID 24240191]; TNF (BioGRID) [PMID 27545878]; TNFRSF10B (BIND) [PMID 12805378]; TNIP1 (BioGRID) [PMID 19732752]; TOP1 (BioGRID) [PMID 15848144, 35831314].
RARA interacts with TOP2A (BioGRID) [PMID 35271311, 35831314]; TOP2B (BioGRID) [PMID 18212063, 35271311, 35831314]; TP53 (BioGRID/HPRD) [PMID 12080348, 15082766, 15144954, 15310764, 15964625, 16376884 and 5 more]; TP53INP1 (BIND) [PMID 12805378]; TPR (BioGRID) [PMID 23402259]; TRAF6 (BioGRID) [PMID 33201521]; TRDN (BioGRID) [PMID 30021884]; TRIB3 (BioGRID) [PMID 28486108, 32929351]; TRIM21 (BioGRID) [PMID 23402259]; TRIM23 (BioGRID) [PMID 35844135]; TRIM24 (BioGRID/HPRD) [PMID 8598193, 9115274, 12503607, 31753913]; TRIM25 (IntAct/BioGRID) [PMID 25303530, 29117863]; TRIM28 (BioGRID) [PMID 23402259, 26055329, 32068487]; TRIM31 (BioGRID) [PMID 34650049]; TRIM32 (BioGRID) [PMID 21984809]; TRIM37 (BioGRID) [PMID 33194618]; TRIM55 (BIND) [PMID 12805378]; TRIM67 (BioGRID) [PMID 36215168]; TRIP4 (BioGRID/HPRD) [PMID 10454579, 27684187, 35271311]; TRMT10B (BioGRID) [PMID 30021884]; TRMT112 (BioGRID) [PMID 26496610]; TRMT1L (BioGRID) [PMID 35271311]; TRMT61A (BioGRID) [PMID 22863883]; TRRAP (BioGRID) [PMID 23402259]; TSPYL1 (BioGRID) [PMID 33961781].
RARA interacts with TSR1 (BioGRID) [PMID 26496610]; TTC27 (BioGRID) [PMID 23402259]; TTF1 (BioGRID) [PMID 33961781]; TTN (BioGRID) [PMID 30021884]; TUBA1C (BioGRID) [PMID 23402259, 34079125]; TUBB3 (BioGRID) [PMID 23402259]; TUBE1 (BioGRID) [PMID 35271311]; TUFM (BioGRID) [PMID 23402259]; TXN (BioGRID) [PMID 23402259]; TXNDC12 (BioGRID) [PMID 23402259]; U2AF2 (BioGRID) [PMID 26641092]; UBB (BioGRID) [PMID 34079125]; UBC (BioGRID) [PMID 16196087, 20713529]; UBE2M (BioGRID) [PMID 28581483]; UBE3A (IntAct/DIP/BioGRID/HPRD) [PMID 9891052, 16713569, 33995501]; UBL4A (BioGRID) [PMID 23246001]; UBQLN1 (BioGRID) [PMID 20693704]; UBQLN2 (BioGRID) [PMID 30442662]; UFL1 (BioGRID) [PMID 32807901]; ULK1 (BioGRID) [PMID 33201521]; UNC5C (BioGRID) [PMID 23402259]; UQCRH (BioGRID) [PMID 21988832, 23402259]; URB1 (BioGRID) [PMID 26186194, 28514442, 33961781]; USF2 (BioGRID) [PMID 17353931]; USP10 (BioGRID) [PMID 26496610, 35271311].
RARA interacts with USP15 (BioGRID) [PMID 23402259]; USP36 (BioGRID) [PMID 19679658, 26186194, 28514442, 33961781]; USP7 (BioGRID) [PMID 23208507]; UTP14A (BioGRID) [PMID 33961781]; UTP15 (BioGRID) [PMID 26344197, 33961781]; UTP18 (BioGRID) [PMID 33961781]; UTP3 (BioGRID) [PMID 35271311]; UTP4 (BioGRID) [PMID 33961781]; UTRN (BioGRID) [PMID 23402259]; VASP (BioGRID) [PMID 23402259]; VCAM1 (BioGRID) [PMID 19738201]; VCP (BioGRID) [PMID 23402259, 31700049, 35562734]; VDAC1 (BioGRID) [PMID 34079125]; VIRMA (BioGRID) [PMID 29507755]; VRK1 (BioGRID) [PMID 28927264]; VRK3 (BioGRID) [PMID 28927264]; WASF2 (BioGRID) [PMID 35271311]; WDR12 (BioGRID) [PMID 33961781, 35271311]; WDR18 (BioGRID) [PMID 26496610]; WDR26 (BioGRID) [PMID 23402259]; WDR3 (BioGRID) [PMID 33961781, 35271311]; WDR36 (BioGRID) [PMID 33961781]; WDR43 (BioGRID) [PMID 33961781]; WDR5 (BioGRID) [PMID 33022573]; WDR55 (BioGRID) [PMID 33961781].
RARA interacts with WDR74 (BioGRID) [PMID 33961781]; WDTC1 (BioGRID) [PMID 37689310]; WEE2-AS1 (BioGRID) [PMID 36123327]; WTIP (BioGRID) [PMID 20133701]; WWOX (BioGRID) [PMID 24550385]; WWP1 (BioGRID) [PMID 34615546]; WWP2 (BioGRID) [PMID 25071155, 31048545]; XPC (BioGRID) [PMID 26496610]; XPO1 (BioGRID) [PMID 22833565]; XRCC4 (BioGRID) [PMID 35831314]; XRCC5 (IntAct/BioGRID) [PMID 25303530, 35831314]; XRCC6 (IntAct/BioGRID) [PMID 25303530, 35831314]; YAP1 (BioGRID) [PMID 25796446]; YBX1 (BioGRID) [PMID 20431927, 23402259]; YBX3 (BioGRID) [PMID 20431927, 35831314]; YOD1 (BioGRID) [PMID 35847510]; YWHAE (BioGRID) [PMID 20462248, 23402259]; YWHAQ (BioGRID) [PMID 15161933, 20618440]; YWHAZ (BioGRID) [PMID 23402259]; YY1 (BioGRID) [PMID 16170350]; ZBTB11 (BioGRID) [PMID 33961781]; ZBTB16 (BioGRID/HPRD) [PMID 14521715]; ZBTB21 (BioGRID) [PMID 35271311]; ZBTB48 (BioGRID) [PMID 35271311]; ZBTB9 (BioGRID) [PMID 30021884].
RARA interacts with ZC3H15 (BioGRID) [PMID 35271311]; ZC3H18 (BioGRID) [PMID 29298432]; ZC3HAV1 (BioGRID) [PMID 33961781]; ZCCHC7 (BioGRID) [PMID 30021884]; ZEB1 (BioGRID) [PMID 34462429]; ZFAT (BIND) [PMID 12805378]; ZFP36L2 (BioGRID) [PMID 29449217]; ZFP62 (BioGRID) [PMID 26186194, 28514442, 33961781]; ZMYND8 (BioGRID) [PMID 31753913]; ZNF131 (BioGRID) [PMID 26841866]; ZNF16 (BioGRID) [PMID 33961781]; ZNF181 (BioGRID) [PMID 30021884]; ZNF22 (BioGRID) [PMID 26186194, 28514442, 33961781]; ZNF330 (BioGRID) [PMID 34079125]; ZNF423 (IntAct) [PMID 19345331]; ZNF496 (BioGRID) [PMID 30021884]; ZNF512 (BioGRID) [PMID 26186194, 33961781]; ZNF622 (BioGRID) [PMID 26496610, 35271311]; ZNF638 (BioGRID) [PMID 33961781]; ZNF668 (BioGRID) [PMID 21852383, 26186194, 33961781]; ZNF692 (BioGRID) [PMID 35271311]; ZNF746 (BioGRID) [PMID 25315684]; ZNF770 (BioGRID) [PMID 33961781]; ZNF771 (BioGRID) [PMID 33961781]; ZNF800 (BioGRID) [PMID 26186194, 28514442, 33961781].
RARA interacts with ZRANB1 (BioGRID) [PMID 35944360]; ZYX (BioGRID) [PMID 22939629].
RARA is in a complex with CREBBP (CORUM) [PMID 8616895]; NCOA1 (IntAct) [PMID 14681455, 20543827, 22642567]; NCOA2 (IntAct) [PMID 9430642, 14681455, 21152046, 22642567]; RXRA (IntAct/CORUM) [PMID 8616895, 10698945, 14681455, 21152046].